Organism: Homo sapiens
Source: MSigDB 2026.2.Hs, GO biological process

Members (1260):
CCDC181, ADAM15, EOMES, TYRO3, WNT5A, PIWIL1, RLN1, NR2F2, CASP8, TOP2B, CBY3, WASHC5, LRGUK, SIRT2, PSMB1, SOD1, KRAS, TCP11, PSMA3, PACRG, PPARD, PIERCE2, GHSR, ENKUR, SPEF2,
RPL27A, MSH6, CATSPER4, SERPINF1, KATNAL1, DNAH3, PLA2G4B, ANAPC7, PIWIL4, SHOC1, PRKACG, CXADR, NPPA, USP9X, NODAL, ABAT, EIF2B4, TRPC3, IQUB, REC8, SUN1, PFN4, DEAF1, MST1R, CENPI,
METTL3, CIMIP2A, MEIOB, NTRK1, CITED2, LHCGR, MBD2, PLK4, C1orf146, PSG5, TMEM203, AZIN2, RPL35, DDX25, PRDM9, ACVR1C, DNMT3L, PABPC1L, SPACA5, DRC11, RNF8, SKA2, ACR, DNAH7, SPATA25,
STAU2, DRC9, CCNI, KIFC1, CABS1, OPRK1, INTS13, TNP1, CEBPB, CTNNA1, SPO11, CRHBP, EPPIN, CFAP276, SKP1, PTN, CLOCK, RPL41, MSH2, SYCE1, DRC7, PSG9, RAD54L, SPEM1, MEI4,
CCNB1IP1, NIPBL, RNF2, RACGAP1, AXDND1, HSD17B3, PAEP, CIBAR1, ACTL9, TH, HOXB13, CYLC1, DHH, PTTG2, NUF2, MND1, GABRB3, DDX4, CFAP141, ZW10, AKAP4, APOL2, TNFAIP6, RAD51, RPLP0,
BBOF1, SUN5, RBP4, NCAPD2, NR5A2, ADAD2, RPL38, RMI1, LEP, ZSCAN21, PZP, SPIN2A, ANGPT2, SPACA5B, VDAC2, SRD5A1, SPIRE2, SPANXB1, CSNK2A2, NME8, CCDC159, TNP2, CEP57, NUMA1, TIFAB,
ZFP57, SEPTIN12, IQCN, BASP1, DRD1, FAM50A, SLC19A1, USP26, TIMP1, NICOL1, CFAP43, STRA6, SALL1, SGO1, GGN, CHFR, INCENP, ADAM2, EMP2, DDX3Y, IRF2BPL, JAG2, PABPC4L, CGA, OAZ3,
SEMG2, CCNYL1, SMC1A, PNLDC1, ANKLE1, FUT7, SULF1, CYP17A1, GNRH1, SH3PXD2B, SHH, NCAPD3, CATSPERQ, CENPS, XRCC2, UNC13B, MSH5, ABHD2, PSMA2, SPMIP8, SPACA1, SPMIP7, SWI5, RPL6, USP17L2,
RSBN1, FSHR, MRE11, ZP2, QRICH2, TRPC7, TMEM81, CFAP44, IL11RA, PSG2, CBL, TDRD9, TXNRD3, TEX46, YY1, MYH9, ATM, WDR54, KRT9, FNDC8, DRC3, PIAS1, CCDC62, DMRTB1, GMCL2,
ARHGDIB, DCST1, FIGNL1, ANAPC16, FNDC3A, SSMEM1, CFAP68, RPL11, BNC1, TUT7, GPX4, CDC16, LGALS9, CCDC39, GALNTL5, RPA1, CGB3, RPL5, UBR2, ADAM7, CLGN, SFR1, PTCH1, NANOS1, VDR,
TEKT3, NR0B1, TOB2, ROS1, EFCAB6, SRPK1, NRIP1, MEA1, PTTG3P, CFAP61, UBAP2L, STC1, CCDC34, PAFAH1B3, YTHDC2, WNT7A, SERPINA5, RGS2, TERB1, RPL18, STOX2, PYGO1, TEKT4, MORC1, UTF1,
KIT, SIRT7, FZR1, ADRA2A, CTSH, ACTL7A, IDO1, PRPS1L1, PRNP, PSG4, TMPRSS12, SOX3, SPIN1, PSMA6, CYLC2, ACE2, FOSB, TEAD3, FOXF2, CDC23, ZP3, SPAG8, DUSP1, TRIM75, MLH1,
TUBGCP5, SYCE2, RPL12, TSGA10, C3orf62, LDHC, DRC8, RIMBP3C, TPGS1, GK2, TDRD1, SMAD5, SPPL2C, ALKBH5, ANAPC1, TGFB2, DEDD, SPHK2, ZAR1, CGB7, LRRC46, DCAF13, ITGA2, CEP78, LZTFL1,
TEKT5, TOP2A, SMCP, C1QBP, ADAM18, CCDC136, CFAP144, DZIP1, TUBA1A, XKRY, AMH, TTLL1, PROK2, RAB24, INHBB, ZWINT, CRIP1, TUBB8, MEIOC, DNAH5, SOX8, ZNF830, GCM1, TMEM95, ZNF296,
GARIN2, EDN1, TXNDC2, GHRL, PSMB5, CFAP69, PSG11, BTBD18, SMAD4, MYCBP, ADGB, SLC22A16, BSPH1, ACVR2B, CFAP206, EPC1, ELL3, TGFB3, EPYC, GARIN1A, MKKS, LHX1, ITPR1, FIGLA, PRND,
HOXD13, RBMY1B, CDY1, EIF4G3, HAND1, CIMAP1A, FXR1, OR2H2, SYCP2, ALDOA, KASH5, CFAP126, ZMYND12, MDK, SLIT2, PTGER1, ADGRG1, PCSK4, TGFBR1, MAMLD1, CDC27, ING2, MIR21, HAS2, TFAP2C,
LRRC23, ADAM20, ZP4, SRD5A2, RAD51C, REC114, MNS1, CFAP210, CALCA, SEC23IP, SASS6, CCDC40, SLC38A3, ZP1, ITGB3, FLNA, FOXJ1, NCAPH2, DIAPH2, OXTR, PTEN, RPL28, PSMB6, GATA6, PSAP,
FBXL13, CDY1B, CATSPERG, CRH, ZPBP, MSTN, H1-6, TTLL5, TOP3A, SOFU1, RPL17, NDC80, GATA4, RPL37, PSMC3IP, SELENOF, CFAP97D1, EME2, ADAM21, TUBA8, DHX36, TSPY1, KIF9, SPANXA1, CCIN,
MAEL, CLIC5, SKA3, NEUROG1, CATSPERH, IGF2R, HEXB, FMN2, MOV10, FSHB, NLRP14, DKKL1, PDIK1L, TPPP3, SPMIP10, GATA1, TERB2, RPLP2, CDC20, AKAP3, SGO2, PRL, TBC1D21, CYP19A1, E2F7,
SOX9, TUBG1, KLHDC3, SPATA2, CCDC146, PAPPA, CFAP53, RPLP1, TAC1, RARA, IRX5, BPY2, BCL2L2, SPATA6, SPAG17, ZSWIM7, CATSPERD, KLK14, PDE3A, GFRA1, FGFR2, MAFF, PSG7, YIF1B, TLR9,
FER, PRLR, MEIKIN, CATSPER3, TTC21A, GGT1, CCDC178, MKI67, PSMA8, MUS81, PRM2, NME7, MECP2, RIBC2, ACVR1B, SSTR1, GJA1, HNF1B, ZDBF2, IHO1, FANCD2, SMC3, PSMA1, RPL8, IGF2,
SLC9B2, CFAP107, RPL36, TLE6, C18orf63, P2RY1, CIB1, HOXA11, HUS1, BAG6, HORMAD2, ATP2B4, CDCA2, FGF8, DIRAS3, TBX3, KHDRBS1, CFAP161, CCNA1, FETUB, CCND1, DHX37, ABCC8, CSF1, RHBDD1,
PGAM4, PRM3, REN, TSSK6, IQCF1, CATSPERZ, CCDC42, PSMB7, TTLL3, DSG1, CDY2B, RPL13A, TUT4, PIERCE1, POU4F2, DCANP1, MAPK15, MEIG1, STAU1, PPP1R9B, PRKAG1, CFAP54, NCOR2, SLC26A3, CEP131,
FKBP6, APELA, BCKDK, SKA1, AVPR1A, BRD2, FANCM, DMRTA1, ZGLP1, TEKTIP1, DMRTA2, SPIN2B, ADCY10, APLF, ANKRD31, CNBD2, TEKT1, CDKL2, STK35, RPL19, SPACA4, RPL34, CUL4A, HVCN1, H1-7,
TUBGCP3, ARMC12, ACE, NME5, CCNB1, DUSP21, LSM14B, DAZL, CFTR, DMRT2, PTGFR, SUFU, FAM9C, CATSPER1, CALR, HORMAD1, PSMB4, RAC1, RPL32, VEGFA, CFAP52, TDRP, KDM2B, BSG, KDM1B,
TUBB4B, SOX30, BCL2, ADAM32, PKMYT1, CYB5D1, ASTL, PLD6, RUVBL1, HSF5, SLC38A2, NCAPH, STC2, DAZAP1, SCX, TEKT2, M1AP, CASP2, RAD54B, NPFF, MAK, DEFB118, TCP11X2, YTHDF2, EIF2B5,
ADGRG2, RNASE10, WDR33, DND1, CCER1, LRRC8A, RPL24, UBE2B, CDK1, RPL21, CCNY, ANAPC11, PCNA, XRN2, CABYR, SPMIP11, GLIPR1L1, AGFG1, SPATA16, SPAG4, CFAP58, DNAAF11, SPMIP6, MSH4, ZFP42,
CACNA1H, ATP1A4, PRPS1, PRSS21, ACRBP, CECR2, SOHLH2, REDIC1, KCTD19, MCM9, GLI1, ZCWPW1, DNAH11, SLC6A4, SPMAP2, BMAL1, LYZL4, ZAR1L, LHFPL2, TUBGCP6, NOTCH1, CD38, PI3, OXT, RPL29,
NASP, RXFP2, CAPN2, BOK, MEIOSIN, TCF21, DNAAF5, CDK16, IZUMO1R, EIF5A2, OVCH1, SCGB1A1, LHB, CFAP90, FGF9, CASP3, ODAD1, CT55, HOXA10, TMED2, CFAP91, H1-9P, RPL4, TESMIN, DDX6,
TP63, DPY19L2P2, KAT8, TMEM119, FBN2, TEX14, RPL23, IZUMO1, OSBP2, SBF1, DLEC1, NUP107, SPACDR, ASPM, DEFB1, HSD11B2, ADRA2B, SKIL, BIRC3, TOPAZ1, CYP1A1, FSIP2, PSMA5, SLC2A1, CENPX,
PARP2, CFAP77, IGFBP2, ADNP, AMHR2, EGR1, AURKA, SYT6, CNOT9, TUBG2, SPIN4, SHCBP1L, MAJIN, DYDC1, ZNF35, DRC1, ZNF628, SPATA46, HROB, BPY2C, OVCH2, CHD7, MCM8, LGR4, AKR1C3,
ZDHHC5, SLC26A6, DNAI1, RPL31, SORD, TRO, PARN, RBM46, TTK, MAPK8IP2, SPATA32, YBX2, KATNAL2, SSX1, NKX3-1, CFAP251, RNF212B, ADAM28, SYDE1, BCL2L10, PRKACA, TCP11X1, GARIN1B, NPY5R, EDDM3A,
EFHC2, METTL14, EDNRA, PDCL2, YTHDF3, PMFBP1, TDRD7, SOHLH1, RAD51D, PUM1, SMARCC1, P3H4, CATSPERB, PTPN11, SPAG11B, RBX1, PIWIL3, RIMS1, PSMB2, NPAP1, CA12, ARMC3, CFAP95, GMCL1, CHN2,
GOLGA2, NPHP1, FOXJ2, ADAM30, NCOA1, SPEM3, SEPTIN14, TOP6BL, SPAG1, CTCFL, STX2, WNT2B, MYBL1, FBLN1, PSG3, NOX5, CDC25C, TAC4, WEE2, RSPH14, PGAM2, STK33, UCN, POFUT3, DRC10,
INSL3, OR10J1, HCN1, RPL30, BMPR1B, RPL10L, NR5A1, NPM2, SPIRE1, NSUN7, MMP19, PMS2, RSPH6A, PRLHR, DYNLL1, ASZ1, TEX101, GLRA1, OVGP1, SNRPA1, DDB1, BRDT, SLC9B1, DPY19L2, MIR15B,
ODAD3, GNPDA1, SPANXA2, KLF1, IGSF8, DNAH12, BPY2B, ZFPM2, TEX19, CCDC87, E2F1, ADCYAP1R1, RAD51AP1, PSMB3, KITLG, KCNU1, TUBGCP4, FOS, KNL1, EFHB, GSK3B, ACOD1, GPX5, MARF1, FAM170B,
QSOX2, FOXJ3, ZPBP2, SPESP1, CAD, RPL13, TRIM36, PARP1, MLH3, SLC38A1, UBA52, TDRD5, CRTAP, CDC25A, SMAD3, MMP2, SPACA9, IGFBP5, TEX12, SPAM1, LYZL6, ARMC2, FAM170A, CFAP157, E2F8,
ZNF541, SPMIP9, VPS54, UBXN8, SPDYA, SLC25A31, SMAD2, PLA2G4C, AMBP, DRC2, NR6A1, RB1, PRSS55, ITGA5, ADCY7, ADAMTS16, PSMA7, ALOX15B, OR7C1, PAFAH1B1, ROPN1B, TMEM232, CCDC182, SPINK13, BBS2,
SPOCD1, MYCBPAP, GABRB1, HUS1B, NCOA4, PRMT7, RAB3A, HYAL3, TEKTL1, SPIDR, TGFB1, EFHC1, CD9, SMARCA2, GAPDHS, HERPUD2, BRME1, RFX2, DCAF17, ZAN, KAT5, ERCC4, SLX4, DMRT1, DDX3X,
INHBA, CCDC38, CRHR1, ORC4, ROPN1, ADCY3, HSF2BP, ZMYND15, BRIP1, RPL10A, PSME4, DMC1, TEX15, ANAPC5, FOXA3, CELF4, TPPP2, EDNRB, AGFG2, RPL14, SLC19A2, CATSPERT, EQTN, IFT27, CTCF,
FREY1, STAG3, FBXO43, LRRK2, TDRD12, CATSPER2, TRIP13, SLC2A8, INHA, PLAT, AKAP8, CNTD1, PRSS58, PLCB1, SHISA6, TSSK2, HOXA13, PCSK5, ANG, RSPH3, SYCE1L, HOATZ, TSKS, RETN, CFAP45,
ELSPBP1, DRC4, TACR2, RAD21, TUBGCP2, PNOC, APP, TTLL8, RSPH9, MAST2, AGRP, PRSS37, SIX4, TXNDC8, KLC3, RIBC1, TRPC6, NDRG3, SYCP1, PSME3, PIWIL2, OOEP, RLN2, DUSP13B, TCF23,
PRDM14, IFT20, GATA3, COL16A1, WFDC2, LEPR, IGF1, JAM2, SPACA3, CFAP47, HFM1, SPINK2, SLC9A8, PTPRN, NDP, RAD50, INSR, RIMBP3, SYCP3, MEI1, PTTG1, ENDOU, SLIT3, RPL35A, RPL9,
CHD5, RAD1, TDRKH, ANAPC13, DAZ2, ROPN1L, DSP, SEPTIN4, SYT8, GDF9, PAFAH1B2, WT1, WBP2NL, TTC12, CBX2, FIMP1, CDC26, RPL23A, TESK1, NANOS2, EME1, PKDREJ, CLXN, RPL39L, PDGFRA,
FAM9A, DCST2, AR, NECTIN2, MIR455, CIMIP2C, EFCAB9, TAC3, CDYL, TUBA3D, CCDC28A, CCDC63, AGO2, BOLL, TCFL5, H1-1, CLDN4, CATSPERE, EREG, RAB13, IFTAP, FOXL2, DNAAF6, SPA17, OOSP2,
SAXO4, CETN2, ADCYAP1, LNPEP, CUL4B, CEP128, MOV10L1, ZC3H14, RPL7, BMP15, IRGC, RNF212, PSG6, TAF1L, UPRT, RNF38, IHH, CYP26B1, SEMG1, PCDH11Y, RSPH1, CDK2, RPL37A, ODAD4, ARRDC5,
TESK2, C14orf39, DNAH1, SPIN3, AVP, DRC5, SPACA6, PSG1, PLA2G10, PLN, TSSK1B, ANAPC15, SLC71A1, SMC4, IL1B, RPL15, ROBO2, RIMBP3B, BRCA2, SYCE3, SPATC1L, ANAPC10, ANAPC4, LY6K, NANOS3,
PKD1, IFT81, HAVCR2, RAD51B, EIF2B2, H2BC1, SLC4A2, TSSK4, LARP7, CSDE1, IZUMO3, NLRP5, RPL3, H3-4, DNAJB13, TDRD6, SPP1, PTHLH, MTNR1A, RPL27, CCR6, IL12B, USP9Y, RPL18A, IFT25,
SRY, TSSK3, STXBP1, CDC25B, HSPA2, SOX15, CRISP1, CELF1, KMT2D, PSMA4, STRA8, CFAP20, DNHD1, FIRRM, DMRT3, MAGED2, GNAS, SPATA22, TEX11, MMP14, RPL7A, C9orf78, FBXO5, ESPL1, CFAP65,
NPR2, SMURF2, TACR1, ANAPC2, NELL2, WNT4, PRM1, HOXA9, ODAD2, ADAM29, CORIN, HPGD, ACRV1, MIR16-1, TRIM27, IDH1, SPATA6L, VPS13B, DNALI1, VCX, DYNLL2, BBS4, LRP2, FBXO47, NPPC,
TACR3, CDY2A, HERC4, PLCZ1, VDAC3, IGFBP7, FER1L5, FAM9B, MOS, TMEM217

Gene set: GOBP_REPRODUCTIVE_PROCESS
reproductive process
Exact source: GO:0022414
